# B cell, Venous blood

Organism: Homo sapiens
Source: CellMarker 2.0
Tissue: Venous blood
Condition: normal

Marker genes (3):
- CD79B (CD79b molecule): experiment (PMID 32989127)
- CD19 (CD19 molecule): experiment (PMID 33552042)
- CD79A (CD79a molecule): experiment (PMID 32989127)

Cell Ontology: CL:0000236
Papers: Genetic landscape and autoimmunity of monocytes in developing Vogt-Koyanagi-Harada disease. Proceedings of the National Academy of Sciences of the United States of America 2020 (PMID 32989127) | Lymphocyte-Specific Biomarkers Associated With Preterm Birth and Bronchopulmonary Dysplasia. Frontiers in immunology 2021 (PMID 33552042)
